Organism: Arabidopsis thaliana
Source: Gene Ontology annotations
Aspect: cellular component
Evidence codes: HDA high-throughput direct assay; IBA biological aspect of ancestor; IDA direct assay; IEA electronic annotation; ISS sequence or structural similarity

Genes annotated directly (12):
- ACT11 (actin-11): located in, IEA; ISS PMID:9037165
- ACT7 (actin 7): located in, IEA; ISS PMID:8754679
- AT3G60680 (DUF641 family protein (DUF641)): located in, HDA PMID:21908688
- AT4G27700 (Rhodanese/Cell cycle control phosphatase superfamily protein): located in, HDA PMID:28887381
- CIP1 (COP1-interactive protein 1): is active in, IBA | located in, IDA PMID:7753789; IEA
- CKL6 (casein kinase I-like 6): located in, IDA PMID:18945931; IEA
- DL1 (dynamin-like protein): located in, IDA PMID:18612642; IEA
- DL1B (DYNAMIN-like 1B): located in, IDA PMID:18612642; IEA
- FH3 (formin 3): is active in, IBA | located in, IDA PMID:20023198
- IQD23 (IQ-domain 23): is active in, IBA | located in, IDA PMID:28115582; IEA
- OFP1 (ovate family protein 1): located in, IDA PMID:15781858
- ZWI (kinesin-like calmodulin-binding protein (ZWICHEL)): located in, IDA PMID:26287478; IEA

Genes annotated directly: is active in, IBA | located in, IEA (24):
IQD1 IQD10 IQD11 IQD13 IQD14 IQD16 iqd17 IQD18 IQD19 iqd2 iqd21 IQD26 IQD27 IQD28 IQD29 IQD3 IQD30 IQD31 iqd32 IQD5 IQD6 IQD7 iqd8 RAC10

Genes annotated directly: located in, IEA (182):
ABIL1, ABIL2, ABIL3, ABIL4, ACT1, ACT12, ACT2, ACT3, ACT4, ACT8, ACT9, ADF1, ADF10, ADF11, ADF2, ADF3, ADF4, ADF5, ADF6, ADF7, ADF8, ADF9, AN, APG8A, APG8H,
ARG1, ARK2, ARK3, ARP2, ARPC1A, ARPC1B, arpc2b, ARPC3, ARPC4, AT1G07120, AT1G08760, AT1G11160, AT1G23220, AT1G23790, AT1G44120, AT1G48280, AT1G50890, AT1G52245, AT1G54460, AT1G70340, AT1G70950, AT1G77460, AT2G04750, AT2G25480, AT2G28620,
AT2G31920, AT2G34150, AT2G35880, AT2G36200, AT2G37420, AT2G40820, AT2G42100, AT2G42170, AT3G01015, AT3G01450, AT3G01710, AT3G14170, AT3G16120, AT3G19610, AT3G23090, AT3G26050, AT3G43610, AT3G45850, AT3G45990, AT3G56480, AT4G13370, AT4G15885, AT4G15930, AT4G18570, AT4G27360,
AT4G32330, AT4G37190, AT5G08390, AT5G11710, AT5G15510, AT5G23430, AT5G37478, AT5G44270, AT5G48460, AT5G55400, AT5G65274, ATG6, ATG8B, ATG8C, ATG8D, ATG8E, ATG8F, ATG8G, ATG8H, ATK1, ATK2, ATK3, ATK4, ATK5, BRK1,
CAM2, CLASP, CPB, CRK, CSI1, DIS1, DIS2, DL1C, DL1D, DL1E, DL3, DRP4C, DRP5A, DWA3, EDE1, ERH3, FASS, FIM1, FIM5, FRA1, KINESIN-13A, KLCR1, KP1, LNG2, MAP18,
MAP70-1, MAP70-2, MAP70-3, MAP70-4, MAP70-5, MOR1, MPB2C, MPK4, MRH2, NET1A, NET3A, NP2, NP3, PCAP1, PFN2, PLIM2a, PLIM2b, PLIM2c, PRF1, PRF3, PRF4, PRF5, RIC1, RIP3, SCAB1,
SCAR2, SCAR4, TON1A, TON1B, TOR1, TUA1, TUA2, TUA3, TUA4, TUA5, TUA6, TUB1, TUB2, TUB3, TUB4, TUB5, TUB6, TUB7, TUB8, TUB9, VLN1, VLN2, VLN3, VLN4, VLN5,
WAVE2, WAVE5, WDL1, WLIM1, WLIM2a, WLIM2b, WVD2

Genes annotated directly: is active in, IBA (44):
- AT1G64330 (myosin heavy chain-like protein)
- ROP2 (RHO-related protein from plants 2)
- AT2G43800 (Actin-binding FH2 (formin homology 2) family protein)
- IQD12 (IQ-domain 12)
- AT5G48360 (Actin-binding FH2 (formin homology 2) family protein)
- ROP10 (RHO-related protein from plants 10)
- AT5G07760 (formin homology 2 domain-containing protein / FH2 domain-containing protein)
- iqd9 (IQ-domain 9)
- FH8 (formin 8)
- FH6 (formin homolog 6)
- AT1G64320 (myosin heavy chain-like protein)
- AT5G41780 (myosin heavy chain-like protein)
- AT2G25050 (actin-binding FH2 (formin 2) family protein)
- iqd33 (IQ-domain 33)
- IQD20 (IQ-domain 20)
- Iqd4 (IQ-domain 4)
- AFH1 (formin homology 1)
- ARAC1 (RAC-like 1)
- AT5G07650 (Actin-binding FH2 protein)
- iqd15 (IQ-domain 15)
- FH21B
- RAC2 (RAC-like 2)
- RAC6 (RAC-like 6)
- ROP9 (RHO-related protein from plants 9)
- TNO1 (TGN-related, localized SYP41 interacting protein)
- IQD22 (IQ-domain 22)
- FH15B
- AT5G07740 (actin binding protein)
- AT3G07540 (Actin-binding FH2 (formin homology 2) family protein)
- RAC3 (RAC-like 3)
- FH4 (formin homologue 4)
- AT1G59910 (Actin-binding FH2 (formin homology 2) family protein)
- AT5G07770 (Actin-binding FH2 protein)
- ROP1 (RHO-related protein from plants 1)
- IQD25 (IQ-domain 25)
- Fh5 (formin homology5)
- AT1G76705 (calmodulin binding protein)
- AFH14 (Formin Homology 14)
- ARAC9 (RAC-like 9)
- IQD24 (IQ-domain 24)
- ARAC5 (RAC-like GTP binding protein 5)
- AT3G05470 (Actin-binding FH2 (formin homology 2) family protein)
- AT3G32400 (Actin-binding FH2/DRF autoregulatory protein)
- FH19 (Actin-binding FH2 (formin homology 2) family protein)

Further genes annotated to more specific terms (232):
ADL6, AIR9, APC2, AR791, ARC5, ARLA1A, ARLA1B, ARLA1C, ARLA1D, ARP7, ARP8, AT1G09170, AT1G15940, AT1G18410, AT1G18550, AT1G19835, AT1G20060, AT1G20570, AT1G21730, AT1G21810, AT1G27210, AT1G27850, AT1G42680, AT1G52191, AT1G54385,
AT1G55550, AT1G59850, AT1G61000, AT1G63640, AT1G64300, AT1G64500, AT1G65010, AT1G69400, AT1G72250, AT1G73860, AT2G01330, AT2G07170, AT2G18876, AT2G20616, AT2G21380, AT2G21980, AT2G22610, AT2G24140, AT2G24970, AT2G29590, AT2G37070, AT2G38160, AT2G40070, AT2G42230, AT2G43990,
AT2G45500, AT2G47500, AT3G02400, AT3G02930, AT3G03970, AT3G05270, AT3G08670, AT3G09000, AT3G10180, AT3G10310, AT3G12020, AT3G15220, AT3G16060, AT3G16175, AT3G18060, AT3G18530, AT3G20150, AT3G44050, AT3G49650, AT3G51540, AT3G53320, AT3G57890, AT3G57910, AT3G60660, AT3G63480,
AT4G11990, AT4G14330, AT4G14490, AT4G15830, AT4G21820, AT4G22860, AT4G27595, AT4G31880, AT4G39050, AT5G01280, AT5G02370, AT5G06670, AT5G07170, AT5G10650, AT5G12150, AT5G14790, AT5G16730, AT5G17410, AT5G18700, AT5G19390, AT5G20110, AT5G22320, AT5G23910, AT5G27550, AT5G27950,
AT5G41310, AT5G53310, AT5G57410, AT5G58160, AT5G60930, AT5G62240, AT5G62580, AT5G67620, ATM1, ATM2, ATMAP65-6, ATN, ATZW10, AUG1, AUG2, AUG3, AUG4, AUG5, AUG6, AUG7, AUR1, AUR2, AUR3, BUB3.1, BUB3.2,
BUBR1, CCP1, CDC2, CDC48, CEN2, CESA6, CPA, CUL1, DRP3A, DRP3B, EB1a, EB1B, EB1C, EDA34, emb1427, EMB1674, EMB2804, ERD10, ESP, FTSZ1-1, GCP2, GCP4, GIP1, GIP2, HBT,
KAC1, KAC2, KICP-02, KINESIN-12B, KIS, KLCR2, KLCR3, LNG1, MAD1, MAD2, MAP65-1, MAP65-2, MAP65-4, MAP65-5, MAP65-7, MAP65-8, MAP65-9, MAPKKK6, MAPKKK7, MPK6, MPS1, MYA1, MYA2, MYB3R-4, NEDD1,
NEK5, NEK6, Nek7, NET4A, NTMC2T2.1, OFP5, PAD1, PAKRP1, PLDDELTA, PLE, QQT1, QQT2, QWRF2, QWRF3, QWRF4, QWRF6, QWRF7, QWRF8, QWRF9, RAD51D, RANGAP1, RANGAP2, REN1, RIP2, SCO3,
SKP1, SP1L1, SP1L2, SP1L3, SP1L4, SP1L5, SPC98, SPR1, STM, SUN2, SYP73, TCH2, TPX2, TRM6, TRM7, TTN5, TTN7, TUBG1, VIIIA, VIIIB, WYR, XI-I, XIA, XIB, XIC,
XID, XIE, XIF, XIG, XIH, XIJ, XIK

GO term: cytoskeleton
A cellular structure that forms the internal framework of eukaryotic and prokaryotic cells. The cytoskeleton includes intermediate filaments, microfilaments, microtubules, the microtrabecular lattice, and other structures characterized by a polymeric filamentous nature and long-range order within the cell. The various elements of the cytoskeleton not only serve in the maintenance of cellular shape but also have roles in other cellular functions, including cellular movement, cell division, endocytosis, and movement of organelles.
Identifier: GO:0005856
Parent terms: is a intracellular membraneless organelle
Child terms with annotated genes: actin cytoskeleton (81); microtubule cytoskeleton (320); cortical cytoskeleton (78); perinuclear theca (1); tubulin complex (13); microtubule bundle (1); polymeric cytoskeletal fiber (224)
